Organism: Homo sapiens
Source: miEAA, miRTarBase mature

microRNAs (1):
hsa-miR-124-3p

microRNA set: BDKRB1
